Organism: Rattus norvegicus
Source: miRDB v6.0
Method: targets predicted by MirTarget, scored from 50 to 100; a score above 80 is most likely real

Predicted targets, score 80 to 90 (33):
Tom1l1, Ahcyl1, Clcf1, Sema6d, Wnk1, Spata1, Sh3bp1, Igsf3, Akr1b10, Dusp7, Lats2, Sim1, Rsbn1, Gxylt1, Hsd17b6, Ucn2, Igsf11, Ccar2, Wdr5, Tenm4, Adh6, Pou2f3, Actg1, Slc25a28, Rreb1,
Zfp36l1, Wipf1, Vrk3, Retreg1, Mmgt1, Tfrc, Dpy19l3, Osbp2

Predicted targets, score 90 to 100 (12):
B3gnt2, Bicra, Crppa, Dkk1, Gpr183, Il34, Khdrbs3, Lgalsl, Oxsr1, Pik3c2a, Psat1, Rhobtb1

Transcript models since retired from RefSeq, score 80 or more (2):
- NM_001106467
- NM_017205

microRNA: rno-miR-31a-5p
